GO term: ATP phosphoribosyltransferase activity
Species: Pseudomonas aeruginosa PAO1
Database: Gene Ontology annotations
Description: Catalysis of the reaction: 1-(5-phospho-D-ribosyl)-ATP + diphosphate = ATP + 5-phospho-alpha-D-ribose 1-diphosphate.
Identifier: GO:0003879
Parent terms: is a pentosyltransferase activity
Aspect: molecular function
Evidence codes: IBA biological aspect of ancestor; IEA electronic annotation

Genes annotated directly (1):
- hisG (ATP phosphoribosyltransferase): enables, IEA; IBA
